GO term: negative regulation of non-canonical Wnt signaling pathway
Species: Xenopus tropicalis
Database: Gene Ontology annotations
Description: Any process that stops, prevents, or reduces the frequency, rate or extent of non-canonical Wnt signaling pathway.
Identifier: GO:2000051
Synonyms: negative regulation of beta-catenin-independent Wnt receptor signaling pathway; negative regulation of non-canonical Wnt receptor signaling pathway; negative regulation of non-canonical Wnt receptor signalling pathway; negative regulation of non-canonical Wnt-activated signaling pathway
Parent terms: is a negative regulation of Wnt signaling pathway; is a regulation of non-canonical Wnt signaling pathway
Regulates: negatively regulates non-canonical Wnt signaling pathway
Aspect: biological process
Evidence codes: IBA biological aspect of ancestor; ISS sequence or structural similarity

Genes annotated directly (3):
- rnf213 (ring finger protein 213): involved in, IBA
- rnf213.2 (ring finger protein 213 gene 2): involved in, IBA
- znrf3 (zinc and ring finger 3): acts upstream of or within, ISS
